# intermediate stratum of PO2

Organism: Mus musculus
Source: Enrichr library Allen Brain Atlas
Set type: genes expressed above or below the brain average in a brain structure
Resource: http://www.brain-map.org/

Up-regulated or higher (301):
Abcb7, Accs, Acoxl, Adamts18, Adgrg2, Adh7, Adrb2, Aif1l, Akr1b10, Aldh1l2, Alppl2, Amacr, Amhr2, Aox1, Ap4m1, Appbp2, Aqp7, Arf6, Arl10, Arl6, Armcx3, Aspn, Atg10, Atp6v0a4, Avp,
B3gnt8, Baiap2l1, Bloc1s3, Bmp10, Boll, Bpifa1, Bpifa2, Bpifb1, C10ORF10, C10ORF32, C11ORF53, C12ORF10, C19ORF25, C19ORF47, C1ORF174, C1ql4, C2, C6ORF165, C7ORF34, Cabyr, Capn13, Carf, Catsperg2, Cbx5, Ccnb1,
Ccnb3, Ccrl2, Cct6b, Cd200r1, Cd209a, Cd226, Cd320, Cd5, Cd53, Cd79b, Cd99l2, Cenph, Cep192, Cfap52, Cfap68, Cftr, Chrna10, Cldn22, Cln3, Cmtm7, Cpvl, Crip1, Cripto, Scp2, Cwc15,
Cxcl13, Cyp1b1, D2hgdh, Dapk2, Dclre1b, Dcxr, Dhrs7c, Dpagt1, Eaf2, Ebf2, Ebf4, Efhd1, Eno4, Enox2, Epm2aip1, Eppin, Ern1, Ezr, Fabp1, Fam53a, Fam89b, Fbxl4, Fezf1, Fgd6, Fpgs,
Frg1, Fstl5, G3bp1, Galk1, Galr1, Gbp4, Gnai3, Gnmt, Gnrh1, Gpat2, Gpatch2, Gpc3, Gpn3, Gpr62, Gsta3, Gtf3c5, Guca1a, Guca2a, H2ac15, Haus4, Heatr6, Hsd17b2, Htr3b, Htr7, Iapp,
Ifi35, Ifit1bl2, Ifrd2, Il17b, Insl5, Ints9, Itgb7, Jarid2, Kif18a, Kiss1r, Klhl25, Kmt5c, Lair1, Lap3, Ldoc1, Lhfpl4, Lmo1, LOC101929469, LOC81691, Lpar6, Lrrc40, Lsm2, Luc7l, Ly86, Macrod1,
Magel2, Magt1, Masp2, Mb, Mcm4, Mettl21a, Mettl22, Mfng, Mmp11, Mgat1, Mpg, Mrpl46, Mrps23, Msx2, Mttp, Muc13, Myl6b, Mylk, MZT2A, Nadsyn1, Naga, Nanos1, Nat1, Nat8, Nek2,
Nek5, Neurl2, Nfkbiz, Nfu1, Ngfr, Nlrc3, Nlrx1, Npl, Nr1h3, Nr2c1, Nr2f2, Ntrk1, Nts, Nudcd2, Nudt1, Nupr1, Ocm, Or10v1, OR13C8, Otp, Oxt, Pacrgl, Pafah2, Pah, Pcdhb2,
Pdia2, Pebp4, Peg10, Ggt1, Pheta2, Pik3c2a, Plpp2, Pmch, Pola1, Polr2c, Ptgr1, Qpct, Rab39a, Rab7b, Ralgps2, Rasip1, Rbm17, Rbmx2, Reep6, Reg4, Rfc3, Rgs10, Rhbdd2, Rhebl1, Rnase13,
Rpap2, Rps13, Rubcnl, Rwdd2b, Rxfp3, Sack1b, Sass6, Scara5, Sdr16c5, Sec22a, Sema4b, Sft2d2, Sh2d3c, Sh3tc2, Sh3yl1, Shroom1, Slc10a4, Slc13a1, SLC22A24, Slc24a1, Slc25a24, Slc25a32, Slc25a34, Slc39a2, Slc4a1,
Slc5a2, Slc6a18, Slc7a6, Smpd2, Snx20, Snx8, Spata16, Spata9, Stat5b, Stmn3, Styxl1, Syde2, Syt15, Tac2, Tacr3, TAS2R7, Tbc1d16, Tbx2, Tcerg1l, Tex101, Tfap2e, Tigd2, Tlx2, Tmem101, Tmem176a,
Tmem219, Tmem38b, Tmem53, Tmem86a, Tmprss3, Tnfrsf17, Trh, Trim50, Trim55, Txnrd2, Ube2g2, Ube2l6, Ufsp1, Ugt3a1, Ung, Vat1, Vwa1, Wdpcp, Wdr31, Wdsub1, Zdhhc11, Zfp217, Zfp42, ZNF444, ZNF726,
Zxdc

Down-regulated or lower (300):
2510039O18Rik, A1bg, Aard, Abcb8, Acadm, Adamts20, Adgrb1, Adgrg4, Adora1, Agbl4, Akr7a5, Amn, Aoc2, Appl1, Arhgap42, Arhgef37, Arl6ip4, Armc10, Arpc2, Asb5, Atf5, Atp6v0a1, Atp9b, Awat1, B3gat3,
Bag5, Bbs1, Bin3, Blvrb, Brsk2, Bsdc1, C11ORF87, C11ORF97, C17ORF98, C2ORF72, C4ORF17, C4ORF50, C9ORF3, C9ORF40, Cbx8, Ccdc66, Ccdc97, Cd34, Cdc25b, Cep55, Chm, Chst10, Cibar1, Cog6, Col27a1,
Col5a3, Cops3, Coro2b, Crybg2, Cspp1, Ctdp1, Ctla4, Cxxc1, CYP2C18, Dand5, Dars1, Dars2, Dcakd, Dcdc5, Ddx31, Ddx49, Dhrs4, Dnaja1, Dpy19l3, Dydc2, Dync2i1, Egr2, Egr4, Ehd3, Ehmt1,
Eif1ax, Elavl1, Ell2, Ensa, Ercc6l, Etfb, Exoc4, Exoc5, Faah, Fam53c, Fbxl17, Fbxo11, Fech, Fgf13, Fmo4, Foxk1, Fsip2, Fundc1, Gask1a, Gbf1, Gfral, Gga3, Glrx5, Gng10, Gpatch8,
Gpr158, Gpr35, Grb14, Greb1l, Grm6, Gspt1, Hacd1, Hacd4, Hdac8, Hdac9, Hephl1, Hnrnpf, Hps4, Ifngr1, Igf2r, Inhbb, Inpp4a, Ints11, Iqcf5, Jrkl, Katnb1, Kcnj3, Kcnq2, Kctd3, KIAA1614,
Klhl14, Kpna2, Kptn, Krt73, Ksr1, Kyat3, L3mbtl3, Laptm4a, Larp4, Lgr4, Lig3, Lmf1, Lrrfip1, Lrriq1, Mafg, Mapk8, Mapkapk2, Marchf11, Mark1, Mbd2, Mcm2, Med24, Mettl13, Mfsd12, Mgat3,
Mitd1, Mlf1, Mthfsd, Mxd1, Myo9b, Naaladl2, Ncapg, Ncbp2, Neil1, Nek1, Neurl1a, Nlrp4e, Nphp4, Npvf, Nsd3, Nt5dc3, Nup133, OR51T1, Or8d4, Otog, Otop2, Pacsin3, Pak1ip1, Pakap, Pcdh9,
Pcdha7, Pcdhgb4, Pcgf3, Pcnx2, Pdap1, Pdcd2l, Pdhx, Pgc, Phldb2, Pias3, Pip4p2, Plaa, Plk5, Plxdc1, Polr2a, Ppard, Ppil1, Prdm5, Preb, Psmb2, Psme3, Ptpra, Rab10, Rab11fip5, Rab3ip,
Rabep1, Rabgap1, Ralgapa1, Rb1, Rbl2, Rc3h1, Rcl1, Rfxank, Rhobtb2, Rhot1, Rims4, Rnf166, Rnf217, Rpa1, Rpgrip1, Rpp14, Rtf1, Rtl6, Ruvbl1, Rwdd1, Sack1h, Sae1, Scgb3a1, Scrt2, Sdcbp,
Senp5, Septin5, Serac1, Serpina7, Setdb1, Sh3gl1, Sh3rf3, Shisal2b, Sik3, Skic8, Slc11a1, Slc39a9, Slf1, Smagp, Smc2, Snn, Snrnp200, Snx29, Sowahb, Spata20, Spen, Spred2, Spsb1, Srpk2, St3gal6,
Stard10, Rp2, Taf11, Tbc1d19, Tbc1d7, Tbx10, Tesk1, Thumpd2, Tm4sf20, Tmed6, Tmem150c, Tmem216, Tmem25, Tmem44, Tomm22, Tubgcp4, Txn1, Ube4b, Ubl4a, Usp36, Utp3, Uxs1, Vax2, Vps25, Wdfy1,
Wdtc1, Wrap53, Wwox, Xkr8, Yif1a, Zbtb16, Zbtb4, Zbtb8os, Zc3h7b, Zcchc17, Zfp128, Zfp142, Zfp382, Zfp473, Zfp609, Zfp622, Zfp652, ZNF180, ZNF251, ZNF395, ZNF519, ZNF729, Znhit6, Zswim7, Zup1
